# Pitt-Hopkins syndrome

Organism: Danio rerio
Source: Alliance of Genome Resources disease annotations
Evidence codes: IEA electronic annotation; TAS traceable author statement

A syndrome characterized by intellectual disability and developmental delay, breathing problems, recurrent seizures, and distinctive facial features and that has material basis in heterozygous de novo mutations in the TCF4 gene in chromosome 18q21.

Associated genes (4):
- tcf3a (transcription factor 3a): implicated via orthology, IEA based on da (Dme)
- tcf3b (transcription factor 3b): implicated via orthology, IEA based on da (Dme)
- tcf12 (transcription factor 12): implicated via orthology, IEA based on da (Dme)
- tcf4 (transcription factor 4): implicated, TAS PMID:21544580 | implicated via orthology, IEA based on TCF4 (Hsa), Tcf4 (Mmu), da (Dme)

Further genes annotated to more specific terms (4):
cntnap2b nrxn1a cntnap2a nrxn1b

Identifier: DOID:0060488
Synonyms: PTHS; severe epileptic encephalopathy, with autonomic dysfunction; syndromal mental retardation, with intermittent hyperventilation
Parent terms: is a autosomal dominant disease; is a intellectual disability; is a epilepsy; is a syndrome; is a Hyperventilation
Child terms with annotated genes: cortical dysplasia-focal epilepsy syndrome (2); Pitt-Hopkins-like syndrome 2 (2)
